Organism: Caenorhabditis elegans
Source: WormBase phenotype annotations

Genes whose perturbation gives this phenotype (9):
- clk-1 (NADPH-dependent 3-demethoxyubiquinone 3-hydroxylase, mitochondrial): (allele) WBPaper00055188
- puf-7 (Pumilio domain-containing protein 7): (RNAi) WBPaper00029045
- paqr-2 (Adiponectin receptor protein): (allele) WBPaper00064731
- eef-1A.1 (Elongation factor 1-alpha): (RNAi) WBPaper00024625
- gld-1 (Female germline-specific tumor suppressor gld-1): (RNAi) WBPaper00049105
- ned-8 (Ubiquitin-like protein NEDD8): (RNAi) WBPaper00046653
- ncl-1 (B box-type domain-containing protein;B-box type zinc finger protein ncl-1;RING-type E3 ubiquitin transferase): (allele) WBPaper00041268; (allele) WB:WBVar00144413
- puf-5 (Pumilio domain-containing protein 5): (RNAi) WBPaper00029045
- puf-6 (Pumilio domain-containing protein 6): (RNAi) WBPaper00029045

Further genes annotated to more specific terms (41):
ncl-2 K11H12.13 F10E7.9 rpl-36A T06E6.1 Y24D9A.10 rrp-1 rpl-26 rpl-15 C16A3.6 rpl-7 F28C6.11 F53G12.12 rpl-35A R151.12 rsl-24D1 rpl-13 ZK686.2 nog-1 C18A3.3 Y24D9A.9 R151.11 rpl-14 rpl-7A eif-6
rpl-3 lelo-4 rpl-18A fib-1 rpl-4 rpl-32 rpl-35 rpl-23 rpl-18 rpl-13A rpl-6 R151.13 K11H12.12 B0041.9 C03D6.1 F44G4.1

Phenotype: nucleolus variant
Animals exhibit variations in the appearance of nucleoli compared to control animals.
Identifier: WBPhenotype:0000722
Parent terms: is a nuclear appearance variant
Child terms with annotated genes: nucleolus refraction variant (1); nucleolar vacuole phenotype (40)
